Organism: Homo sapiens
Source: Enrichr library Virus-Host PPI P-HIPSTer 2020
Set type: human proteins that interact, or are predicted to interact, with a virus or viral protein
Resource: http://phipster.org/

Genes (13):
ESR1, YWHAB, SRC, BAG3, YWHAQ, GRB2, SFN, YWHAZ, STAT1, YWHAE, YWHAH, STAT3, YWHAG

Gene set: Human papillomavirus type 82 E6
